Organism: Aspergillus nidulans FGSC A4
Source: Gene Ontology annotations
Aspect: biological process
Evidence codes: IEA electronic annotation

Genes annotated directly: involved in, IEA (20):
- ANIA_07325 (DNA-directed DNA polymerase delta POL3)
- ANIA_05227 (GAG-pre-integrase domain-containing protein)
- ANIA_02661 (uncharacterized protein)
- ANIA_02670 (uncharacterized protein)
- ANIA_02714 (uncharacterized protein)
- ANIA_00368 (uncharacterized protein)
- ANIA_08576 (uncharacterized protein)
- ANIA_04289 (uncharacterized protein)
- ANIA_10649 (uncharacterized protein)
- ANIA_02711 (uncharacterized protein)
- ANIA_02616 (uncharacterized protein)
- ANIA_05470 (reverse transcriptase/ribonuclease H family protein)
- ANIA_02635 (uncharacterized protein)
- ANIA_02724 (uncharacterized protein)
- ANIA_10256 (uncharacterized protein)
- ANIA_05254 (uncharacterized protein)
- ANIA_07845 (reverse transcriptase/ribonuclease H family protein)
- ANIA_02796 (uncharacterized protein)
- ANIA_08648 (uncharacterized protein)
- ANIA_00376 (uncharacterized protein)

Further genes annotated to more specific terms (6):
- ANIA_03619 (MRX complex DNA-binding subunit)
- ANIA_07423 (replication factor A subunit protein RFA1)
- ANIA_08724 (WW domain binding protein 11)
- ANIA_10712 (H/ACA ribonucleoprotein complex subunit GAR1/NAF1)
- ANIA_03753 (telomerase reverse transcriptase)
- ANIA_04797 (telomere repeat binding factor family protein)

GO term: RNA-templated DNA biosynthetic process
A DNA biosynthetic process that uses RNA as a template for RNA-dependent DNA polymerases (e.g. reverse transcriptase) that synthesize the new strand.
Identifier: GO:0006278
Synonyms: RNA-dependent DNA biosynthetic process
Parent terms: is a DNA biosynthetic process
Child terms with annotated genes: telomere maintenance via telomerase (6)
